Organism: Homo sapiens
Source: Harmonizome dataset DisGeNET Gene-Disease Associations
Set type: disease
Association: gene-disease associations curated from genetic association studies
Measurement: genetic association by data aggregation from genome-wide association and other genetic association studies

Genes (18):
AGER, AHSA1, AIMP2, BMP4, CRK, CRP, ESR1, FGF23, GRAP2, MAPK1, MAPK14, NOG, NTF3, POLDIP2, RNF19A, S100A1, S100B, SPP1

Gene list: Aortic Valve Sclerosis
disease cluster belonging to disease group cardiovascular (Genetic Association Database)
Link: https://www.disgenet.org/browser/0/1/0/C1455780
